# MASITINIB

Organism: Homo sapiens
Source: Harmonizome dataset DGIdb Drug Targets 2026
Set type: drug
Association: protein-drug associations by data aggregation and curation
Measurement: association by data aggregation

A member of the class of benzamides that is the carboxamide resulting from the formal condensation of the carboxy group of 4-[(4-methylpiperazin-1-yl)methyl]benzoic acid with the primary amino group of 4-methyl-N(3)-[4-(pyridin-3-yl)-1,3-thiazol-2-yl]benzene-1,3-diamine. It is a highly selective oral tyrosine kinase inhibitor. (Chemical Entities of Biological Interest Ontology, CHEBI_63450)

Genes (14):
- PDGFRA (platelet derived growth factor receptor alpha)
- KIT (KIT proto-oncogene, receptor tyrosine kinase)
- HCK (HCK proto-oncogene, Src family tyrosine kinase)
- PTK2B (protein tyrosine kinase 2 beta)
- LYN (LYN proto-oncogene, Src family tyrosine kinase)
- PDGFRB (platelet derived growth factor receptor beta)
- PTK2 (protein tyrosine kinase 2)
- FGFR3 (fibroblast growth factor receptor 3)
- SRC (SRC proto-oncogene, non-receptor tyrosine kinase)
- CSF1R (colony stimulating factor 1 receptor)
- ABL1 (ABL proto-oncogene 1, non-receptor tyrosine kinase)
- FGFR2 (fibroblast growth factor receptor 2)
- FGFR1 (fibroblast growth factor receptor 1)
- YES1 (YES proto-oncogene 1, Src family tyrosine kinase)

Link: https://dgidb.org/results?searchType=drug&searchTerms=MASITINIB
